C-X-C motif chemokine 9 (CXCL9)
Therapeutic Target Database, clinical trial target

Gene: CXCL9
Synonyms: Gamma-interferon-induced monokine; Monokine induced by interferon-gamma; HuMIG; MIG; Small-inducible cytokine B9
Function: Cytokine that affects the growth, movement, or activation state of cells that participate in immune and inflammatory response. Chemotactic for activated T-cells. Binds to CXCR3.

Drugs by highest clinical status
Phase 1: NG-641
